Organism: Mus musculus
Source: miEAA, GO Annotations indirect mature

microRNAs (123):
- mmu-let-7b-5p
- mmu-miR-106a-5p
- mmu-miR-1187
- mmu-miR-1192
- mmu-miR-1198-5p
- mmu-miR-125a-5p
- mmu-miR-129-1-3p
- mmu-miR-129-2-3p
- mmu-miR-129-5p
- mmu-miR-132-3p
- mmu-miR-135a-5p
- mmu-miR-136-5p
- mmu-miR-143-3p
- mmu-miR-146a-5p
- mmu-miR-148a-3p
- mmu-miR-149-5p
- mmu-miR-150-5p
- mmu-miR-155-5p
- mmu-miR-15a-5p
- mmu-miR-16-5p
- mmu-miR-17-5p
- mmu-miR-181a-5p
- mmu-miR-1839-5p
- mmu-miR-185-5p
- mmu-miR-188-5p
- mmu-miR-1896
- mmu-miR-1968-5p
- mmu-miR-196a-5p
- mmu-miR-196b-5p
- mmu-miR-19b-3p
- mmu-miR-1b-5p
- mmu-miR-200b-3p
- mmu-miR-205-5p
- mmu-miR-207
- mmu-miR-20a-5p
- mmu-miR-216a-5p
- mmu-miR-216b-5p
- mmu-miR-21a-3p
- mmu-miR-221-3p
- mmu-miR-223-3p
- mmu-miR-24-3p
- mmu-miR-26a-5p
- mmu-miR-27b-3p
- mmu-miR-297a-5p
- mmu-miR-297b-3p
- mmu-miR-297b-5p
- mmu-miR-297c-5p
- mmu-miR-301b-3p
- mmu-miR-3064-5p
- mmu-miR-3085-3p
- mmu-miR-3093-5p
- mmu-miR-3095-5p
- mmu-miR-30e-5p
- mmu-miR-3100-3p
- mmu-miR-3102-5p
- mmu-miR-324-3p
- mmu-miR-329-3p
- mmu-miR-331-5p
- mmu-miR-339-5p
- mmu-miR-340-5p
- mmu-miR-342-3p
- mmu-miR-343
- mmu-miR-344-3p
- mmu-miR-344d-3p
- mmu-miR-344e-3p
- mmu-miR-3471
- mmu-miR-3473a
- mmu-miR-3473c
- mmu-miR-362-3p
- mmu-miR-362-5p
- mmu-miR-370-3p
- mmu-miR-377-3p
- mmu-miR-381-3p
- mmu-miR-410-3p
- mmu-miR-425-5p
- mmu-miR-434-3p
- mmu-miR-466a-3p
- mmu-miR-466a-5p
- mmu-miR-466b-3p
- mmu-miR-466c-3p
- mmu-miR-466d-3p
- mmu-miR-466d-5p
- mmu-miR-466e-3p
- mmu-miR-466e-5p
- mmu-miR-466f-3p
- mmu-miR-466f-5p
- mmu-miR-466i-3p
- mmu-miR-466i-5p
- mmu-miR-466k
- mmu-miR-466l-5p
- mmu-miR-466m-3p
- mmu-miR-466o-3p
- mmu-miR-466p-3p
- mmu-miR-466p-5p
- mmu-miR-466q
- mmu-miR-467f
- mmu-miR-467g
- mmu-miR-495-3p
- mmu-miR-511-3p
- mmu-miR-5119
- mmu-miR-539-3p
- mmu-miR-541-5p
- mmu-miR-542-3p
- mmu-miR-666-3p
- mmu-miR-669c-3p
- mmu-miR-669c-5p
- mmu-miR-669f-3p
- mmu-miR-669n
- mmu-miR-672-3p
- mmu-miR-704
- mmu-miR-709
- mmu-miR-714
- mmu-miR-741-3p
- mmu-miR-7578
- mmu-miR-758-3p
- mmu-miR-760-5p
- mmu-miR-7a-1-3p
- mmu-miR-7a-2-3p
- mmu-miR-7a-5p
- mmu-miR-7b-5p
- mmu-miR-882
- mmu-miR-9-5p
- mmu-miR-99b-5p

microRNA set: positive regulation of neuron death (GO:1901216)
